# EMSN_234, allen brain

Organism: Homo sapiens
Source: Human Reference Atlas ASCT+B tables
Organ: allen brain
References: Siletti, Kimberly et al. 2022. "Transcriptomic diversity of cell types across the adult human brain." bioRxiv. https://doi.org/10.1101/2022.10.12.511898; https://doi.org/10.1101/2022.10.12.511898

Gene markers (3):
PAX6 PRLR NPFFR2

Located in: gray matter of forebrain
